Gene set: GOBP_PROTEIN_IMPORT_INTO_PEROXISOME_MATRIX_DOCKING
Species: Mus musculus
Database: MSigDB 2026.2.Mm, GO biological process
Description: protein import into peroxisome matrix, docking
Exact source: GO:0016560

Members (5):
Pex5, Pex5l, Pex39, Pex13, Pex14
